cellular response to oxygen levels (GO:0071453)
Mus musculus, miEAA, GO Annotations indirect mature

microRNAs (11):
- mmu-miR-340-5p
- mmu-miR-374b-5p
- mmu-miR-23a-3p
- mmu-miR-344d-3p
- mmu-miR-301b-3p
- mmu-miR-128-3p
- mmu-miR-182-5p
- mmu-miR-214-3p
- mmu-miR-410-3p
- mmu-miR-369-3p
- mmu-miR-344e-3p
